# immunodeficiency 113

Organism: Caenorhabditis elegans
Source: Alliance of Genome Resources disease annotations
Evidence codes: IEA electronic annotation

A primary immunodeficiency disease that is characterized by recurrent infections and usually show features of autoimmunity and autoinflammation, such as hemolytic anemia, thrombocytopenia, hepatosplenomegaly, leukocytosis, neutrophilia, and elevated acute phase reactants, and that has material basis in homozygous mutation in the ARPC5 gene on chromosome 1q25.

Associated genes (2):
- arx-7 (Actin-related protein 2/3 complex subunit 5): implicated via orthology, IEA based on ARPC5 (Hsa)
- C46H11.3 (putative actin-related protein 2/3 complex subunit 5): implicated via orthology, IEA based on ARPC5 (Hsa)

Identifier: DOID:0051056
Synonyms: IMMUNODEFICIENCY 113 WITH AUTOIMMUNITY AND AUTOINFLAMMATION
Parent terms: is a autosomal recessive disease; is a primary immunodeficiency disease
